Phenotype: enhanced NMDA-mediated synaptic currents
Species: Mus musculus
Database: Mouse Genome Informatics, Mammalian Phenotype annotations of single-gene genotypes
Description: increase in the measured amplitude, current density or duration of response to stimulation of NMDA receptors
Identifier: MP:0003234
Parent terms: is a abnormal NMDA-mediated synaptic currents

Genes whose perturbation gives this phenotype (6):
- Slc6a9 (solute carrier family 6 (neurotransmitter transporter, glycine), member 9): Slc6a9<tm1.1Blt>/Slc6a9<+> PMID:15555781
- Mapk8ip2 (mitogen-activated protein kinase 8 interacting protein 2): Mapk8ip2<tm1.1Gol>/Mapk8ip2<tm1.1Gol> PMID:21048139
- Tcf4 (transcription factor 4): Tcf4<em1Bdph>/? PMID:29222403
- Dlgap3 (DLG associated protein 3): Dlgap3<tm1Gfng>/Dlgap3<tm1Gfng> PMID:17713528
- Eps8 (EGFR pathway substrate 8): Eps8<tm1Ppdf>/Eps8<tm1Ppdf> PMID:17018287
- Cacnb3 (calcium channel, voltage-dependent, beta 3 subunit): Cacnb3<tm1Hssh>/Cacnb3<tm1Hssh> PMID:18339621
